# Human coronavirus HKU1 nsp5 (gene: orf1ab)

Organism: Homo sapiens
Source: Enrichr library Virus-Host PPI P-HIPSTer 2020
Set type: human proteins that interact, or are predicted to interact, with a virus or viral protein
Resource: http://phipster.org/

Genes (18):
ATM, BRCA1, EP300, FN1, GRB2, HDAC1, ITGA4, PPP2R1A, SRC, STAT1, STAT3, UBA1, YWHAB, YWHAE, YWHAG, YWHAH, YWHAQ, YWHAZ
